Gene list: oleate
Species: Homo sapiens
Database: Harmonizome dataset GeneRIF Biological Term Annotations
Set type: biological term
Association: gene-biological term associations from literature-supported statements describing functions of genes
Measurement: association by literature curation

Genes (7):
- CXCL8 (C-X-C motif chemokine ligand 8)
- MARCHF6 (membrane associated ring-CH-type finger 6)
- FABP1 (fatty acid binding protein 1)
- CD36 (CD36 molecule (CD36 blood group))
- SLC27A1 (solute carrier family 27 member 1)
- SQLE (squalene epoxidase)
- AGER (advanced glycosylation end-product specific receptor)
